gingival fibromatosis 5
Rattus norvegicus, Alliance of Genome Resources disease annotations

A gingival fibromatosis that is characterized by slowly progressive fibrous enlargement of the keratinized gingival tissues and that has material basis in heterozygous mutation in the REST gene on chromosome 4q12.

Identifier: DOID:0080280
Synonyms: GGF5; GINGF5; hereditary gingival fibromatosis 5; HGF5
Parent terms: is a autosomal dominant disease; is a gingival fibromatosis
Evidence codes: IEA electronic annotation

Associated genes (1):
- Rest (RE1-silencing transcription factor): implicated via orthology, IEA based on REST (Hsa)
